Disease: Stage IV Colorectal Cancer AJCC v7
Species: Homo sapiens
Database: DisGeNET, all sources
UMLS: C3146251
Class: Neoplastic Process

Score below 0.1, mostly text-mined (19):
KRAS BRAF EGFR ACTB CCR6 DPYD TYMP SMAD4 MMP9 PTGS2 SRC TP53 TYMS PPARGC1A RASSF1 WNT3A MIR197 POTEF HOTAIR
